CAAX-protein geranylgeranyltransferase activity
Homo sapiens, Gene Ontology annotations

Catalysis of the reaction: geranylgeranyl diphosphate + protein-cysteine = S-geranylgeranyl-protein + diphosphate. This reaction is the formation of a thioether linkage between the C-1 atom of the geranylgeranyl group and a cysteine residue fourth from the C-terminus of the protein. The protein substrates have the C-terminal sequence CA1A2X, where the terminal residue, X, is preferably leucine and A2 should not be aromatic. Known substrates include most g-subunits of heterotrimeric G proteins and Ras-related GTPases such as members of the Ras and Rac/Rho families.

Identifier: GO:0004662
Synonyms: geranylgeranyl-diphosphate:protein-cysteine geranyltransferase activity; geranylgeranyltransferase type I activity; GGTase-I activity; GGTaseI activity
Parent terms: is a protein geranylgeranyltransferase activity
Aspect: molecular function
Evidence codes: IBA biological aspect of ancestor; IDA direct assay; IEA electronic annotation; ISS sequence or structural similarity; TAS traceable author statement

Genes annotated directly (2):
- PGGT1B (protein geranylgeranyltransferase type I subunit beta): contributes to, IBA; IEA | enables, TAS PMID:8106351; IEA; ISS
- FNTA (farnesyltransferase, CAAX box, subunit alpha): contributes to, IBA; IEA | enables, IEA

Complexes and other annotated entities (1):
- Protein geranylgeranyl transferase type I complex: enables, IDA PMID:8106351
